muscle cell of metathoracic ventral oblique muscle 3
Drosophila melanogaster, FlyBase phenotype annotations (phenotypic class, or the anatomical structure affected)

Any muscle cell (FBbt:00005074) that is part of some metathoracic ventral oblique muscle 3 (FBbt:00058403).

Identifier: FBbt:00000572
Parent terms: is a metathoracic ventral oblique muscle cell; is a muscle cell of ventral oblique muscle 3; part of metathoracic ventral oblique muscle 3

Genes whose perturbation gives this phenotype (1):
- insc (inscuteable): insc<3> PMID:7615665
